PE(20:0/14:0)
Homo sapiens, Harmonizome dataset HMDB Metabolites of Enzymes

Link: http://www.hmdb.ca/metabolites/HMDB09217
Set type: metabolite
Association: protein-metabolite associations by manual literature curation
Measurement: association by literature curation

Genes (42):
- CEPT1 (choline/ethanolamine phosphotransferase 1)
- PLA2G4B (phospholipase A2 group IVB)
- PLSCR1 (phospholipid scramblase 1)
- PLA2G3 (phospholipase A2 group III)
- ATP8B4 (ATPase phospholipid transporting 8B4 (putative))
- ATP11C (ATPase phospholipid transporting 11C (ATP11C blood group))
- PEBP4 (phosphatidylethanolamine binding protein 4)
- PLSCR3 (phospholipid scramblase 3)
- PLA2G2D (phospholipase A2 group IID)
- PLA2G2E (phospholipase A2 group IIE)
- ATP8B3 (ATPase phospholipid transporting 8B3)
- PLA2G6 (phospholipase A2 group VI)
- PLSCR2 (phospholipid scramblase 2)
- ATP8A2 (ATPase phospholipid transporting 8A2)
- PLTP (phospholipid transfer protein)
- PLA2G4A (phospholipase A2 group IVA)
- PLA2G1B (phospholipase A2 group IB)
- PLA2G2F (phospholipase A2 group IIF)
- PLD1 (phospholipase D1)
- ATP11A (ATPase phospholipid transporting 11A)
- ATP11B (ATPase phospholipid transporting 11B (putative))
- PISD (phosphatidylserine decarboxylase)
- ABHD4 (abhydrolase domain containing 4, N-acyl phospholipase B)
- ATP10A (ATPase phospholipid transporting 10A (putative))
- PLA2G5 (phospholipase A2 group V)
- ATP10D (ATPase phospholipid transporting 10D (putative))
- PLSCR5 (phospholipid scramblase family member 5)
- PEMT (phosphatidylethanolamine N-methyltransferase)
- PLA2G12B (phospholipase A2 group XIIB)
- ATP8A1 (ATPase phospholipid transporting 8A1)
- PLSCR4 (phospholipid scramblase 4)
- SELENOI (selenoprotein I)
- ATP8B2 (ATPase phospholipid transporting 8B2)
- PLD3 (phospholipase D family member 3)
- PLA2G10 (phospholipase A2 group X)
- PEBP1 (phosphatidylethanolamine binding protein 1)
- ATP10B (ATPase phospholipid transporting 10B (putative))
- NAPEPLD (N-acyl phosphatidylethanolamine phospholipase D)
- ATP9A (ATPase phospholipid transporting 9A)
- PLD4 (phospholipase D family member 4)
- ATP8B1 (ATPase phospholipid transporting 8B1)
- PLD2 (phospholipase D2)
